ICD10:Q980
Homo sapiens, DISEASES (Jensen lab), knowledge channel; confidence from 1 to 5

Genes annotated directly: confidence 4, UniProtKB-KW (33):
- ANOS1 (anosmin 1)
- CHD7 (chromodomain helicase DNA binding protein 7)
- CPE (carboxypeptidase E)
- DMXL2 (Dmx like 2)
- DUSP6 (dual specificity phosphatase 6)
- FEZF1 (FEZ family zinc finger 1)
- FGF17 (fibroblast growth factor 17)
- FGF8 (fibroblast growth factor 8)
- FGFR1 (fibroblast growth factor receptor 1)
- FLRT3 (fibronectin leucine rich transmembrane protein 3)
- FSHB (follicle stimulating hormone subunit beta)
- GNRH1 (gonadotropin releasing hormone 1)
- GNRHR (gonadotropin releasing hormone receptor)
- HS6ST1 (heparan sulfate 6-O-sulfotransferase 1)
- IL17RD (interleukin 17 receptor D)
- KISS1 (KiSS-1 metastasis suppressor)
- KISS1R (KISS1 receptor)
- LHB (luteinizing hormone subunit beta)
- NDNF (neuron derived neurotrophic factor)
- NHLH2 (nescient helix-loop-helix 2)
- NSMF (NMDA receptor synaptonuclear signaling and neuronal migration factor)
- PNPLA6 (patatin like domain 6, lysophospholipase)
- PRDM13 (PR/SET domain 13)
- PROK2 (prokineticin 2)
- PROKR2 (prokineticin receptor 2)
- RNF216 (ring finger protein 216)
- SEMA3A (semaphorin 3A)
- SMCHD1 (structural maintenance of chromosomes flexible hinge domain containing 1)
- SPRY4 (sprouty RTK signaling antagonist 4)
- TAC3 (tachykinin precursor 3)
- TACR3 (tachykinin receptor 3)
- TCF12 (transcription factor 12)
- WDR11 (WD repeat domain 11)
